GO term: CDP-diacylglycerol biosynthetic process
Species: Canis lupus familiaris
Database: Gene Ontology annotations
Description: The chemical reactions and pathways resulting in the formation of CDP-diacylglycerol, CDP-1,2-diacylglycerol, a substance composed of diacylglycerol in glycosidic linkage with cytidine diphosphate.
Identifier: GO:0016024
Synonyms: CDP-diacylglycerol anabolism; CDP-diacylglycerol biosynthesis; CDP-diacylglycerol formation; CDP-diacylglycerol synthesis
Parent terms: is a CDP-diacylglycerol metabolic process; is a glycerophospholipid biosynthetic process
Aspect: biological process
Evidence codes: IBA biological aspect of ancestor; IEA electronic annotation

Genes annotated directly (4):
- CDS1 (CDP-diacylglycerol synthase 1): involved in, IBA; IEA
- CDS2 (CDP-diacylglycerol synthase 2): involved in, IBA; IEA
- GPAM (glycerol-3-phosphate acyltransferase, mitochondrial): involved in, IEA
- TAMM41 (TAM41 mitochondrial translocator assembly and maintenance homolog): involved in, IBA; IEA
